galnon
Homo sapiens, Probes & Drugs

Targets (6):
- BLM (BLM RecQ like helicase): biochemical pActivity 4.45
- FFP: biochemical pActivity 4.2
- FTL (ferritin light chain): biochemical pActivity 4.65
- GALR1 (galanin receptor 1): agonist; biochemical pActivity 4.93
- GALR2 (galanin receptor 2): agonist; biochemical pActivity 4.47
- RECQL (RecQ like helicase): biochemical pActivity 4.4
